Organism: Mus musculus
Source: Mouse Genome Informatics, Mammalian Phenotype annotations of single-gene genotypes

Genes whose perturbation gives this phenotype (3):
- Setd1a (SET domain containing 1A): Setd1a<em1Yzhg>/Setd1a<+> PMID:35245111
- Slitrk2 (SLIT and NTRK-like family, member 2): Slitrk2<tm1.1Jaru>/Slitrk2<tm1.1Jaru> PMID:35789858
- Iglon5 (IgLON family member 5): Iglon5<em1(IMPC)Mbp>/Iglon5<em1(IMPC)Mbp> PMID:38370417

Phenotype: abnormal sucrose solution preference
any anomaly in the desire to drink water containing sucrose compared to consuming straight water
Identifier: MP:0020379
Parent terms: is a abnormal liquid preference
